# Y chromosome pericentric inversion

Organism: Homo sapiens
Source: Enrichr library Rare Diseases AutoRIF Gene Lists
Set type: genes associated with a disease
Resource: https://amp.pharm.mssm.edu/geneshot/

Genes (13):
SRY, PTER, STS, DMRT1, AMELX, CD99, RAB39B, PGD, REN, MECP2, SLC25A6, DAZ1, ZFY
